# resistance to chemicals: decreased (neomycin)

Organism: Candida albicans SC5314
Source: Candida Genome Database phenotype annotations

Genes whose perturbation gives this phenotype (1):
- SEC20 (Sec20p): repressible, heterozygous diploid, classical genetics PMID:11114899

Parent terms: is a resistance to chemicals: decreased
